generation of mature 5'-end of LSU-rRNA from tricistronic rRNA transcript (SSU-rRNA, 5.8S rRNA, LSU-rRNA)
Saccharomyces cerevisiae S288C, Gene Ontology annotations

Cleavage within ITS2 to generate the mature 5'-end of an LSU-rRNA derived from a tricistronic rRNA transcript that contained the Small SubUnit (SSU) rRNA, the 5.8S rRNA, and the Large SubUnit (LSU) rRNA, in that order, from 5' to 3' along the primary transcript.

Identifier: GO:0000477
Parent terms: is a rRNA 5'-end processing; part of maturation of LSU-rRNA from tricistronic rRNA transcript (SSU-rRNA, 5.8S rRNA, LSU-rRNA)
Aspect: biological process
Evidence codes: IMP mutant phenotype

Genes annotated directly (1):
- RRP17 (rRNA-processing protein RRP17): involved in, IMP PMID:20005841
